DD2
Caenorhabditis elegans, WormBase anatomy annotations

Ventral cord motor neurons, reciprocal inhibitors, chnage synaptic pattern during postembryonic development

Identifier: WBbt:0004838
Parent terms: is a DD neuron; is a ventral cord neuron

Genes expressed here (21):
- cnd-1 (Neurogenic differentiation factor 1): WBPaper00059932 | enriched, WBPaper00061340
- ptl-1 (Microtubule-associated protein): WBPaper00032203
- unc-25 (Glutamate decarboxylase;Glutamate decarboxylase 1): WBPaper00003350; WBPaper00003619; WBPaper00050266; 2 more | enriched, WBPaper00061340; WBPaper00061651
- msa-1 (uncharacterized protein): enriched, WBPaper00061340; WBPaper00066550
- unc-47 (Vesicular GABA transporter): WBPaper00002911; WBPaper00003619; WBPaper00050266 | enriched, WBPaper00061340; WBPaper00061651
- dop-3 (Dopamine receptor 3): WBPaper00060815
- ina-1 (Integrin alpha ina-1): WBPaper00057276
- lev-8 (AcetylCholine Receptor): WBPaper00025035
- coq-8 (Atypical kinase coq-8, mitochondrial): WBPaper00027036
- C06E7.2 (uncharacterized protein): enriched, WBPaper00061340; WBPaper00061651; WBPaper00066550
- unc-30 (Homeobox domain-containing protein;Homeobox protein unc-30): WBPaper00059042; WBPaper00060123 | enriched, WBPaper00061340; WBPaper00061651
- ced-10 (Ras-related protein ced-10): WBPaper00005004
- flp-15 (FMRF-Like Peptide): enriched, WBPaper00061340; WBPaper00061651; WBPaper00066550
- flp-3 (TPLGTMRF-amide): WBPaper00060815
- npr-1 (Neuropeptide receptor npr-1): WBPaper00005157
- lin-39 (Homeobox protein lin-39): WBPaper00059042; WBPaper00060123; WBPaper00062521 | enriched, WBPaper00061340
- kin-20 (Casein kinase I isoform delta): WBPaper00059048
- mab-5 (Homeobox protein mab-5): WBPaper00060123; WBPaper00062521 | enriched, WBPaper00061340
- lin-41 (Protein lin-41): WBPaper00061922
- unc-46 (Lysosome-associated membrane glycoprotein 5): WBPaper00050266; WBPaper00060815 | enriched, WBPaper00061340; WBPaper00061651
- flp-13 (SPSAVPLIRF-amide): WBPaper00060815 | enriched, WBPaper00061340

Genes expressed here: WBPaper00060123 | enriched, WBPaper00061340 (6):
- ceh-13 (Homeobox protein ceh-13)
- ceh-44 (Homeobox protein cut-like ceh-44)
- ceh-48 (One cut domain family member)
- dve-1 (Homeobox protein dve-1)
- unc-62 (Homeobox protein unc-62)
- zag-1 (Zinc finger E-box-binding homeobox protein zag-1)

Genes expressed here: WBPaper00060123 (15):
- ceh-74 (Homeobox domain-containing protein)
- ceh-58 (Homeobox domain-containing protein)
- ceh-30 (Homeobox protein ceh-30)
- ceh-18 (Homeobox protein ceh-18;POU domain protein)
- ceh-89 (Homeodomain-only protein)
- irx-1 (Putative iroquois-class homeodomain protein irx-1)
- ceh-20 (Homeobox protein ceh-20)
- ceh-100 (Homeobox domain-containing protein)
- ceh-21 (Homeobox protein ceh-21)
- ceh-39 (Homeobox protein ceh-39)
- ceh-88 (Homeobox domain-containing protein)
- ceh-82 (Homeobox domain-containing protein)
- ceh-41 (Homeobox domain-containing protein)
- nsy-7 (Transcription factor nsy-7)
- ceh-38 (Homeobox protein ceh-38;One cut domain family member)

Genes expressed here: enriched, WBPaper00061340 (258):
aat-8 abu-4 acr-12 acr-14 acr-9 aex-3 alr-1 appg-2 asp-4 atf-2 attf-4 B0034.1 B0273.1 B0286.1 bar-1 ben-1 bkip-1 C03A3.1 C05D10.4 C09F5.3 C11H1.7 C13F10.1 C14A11.6 C14B4.2 C26D10.6
C27D6.3 C29H12.6 C35E7.4 C42D4.18 C44C10.5 C49C3.8 C56E6.2 C56G2.4 calf-1 cam-1 casy-1 cccp-1 ccdc-149 cdh-4 cdka-1 ceh-16 ces-1 cla-1 clip-1 cln-3.3 cmd-1 cpg-8 cpi-2 cwn-1 cwn-2
cysl-1 dma-1 dnj-16 dsh-1 egl-21 ehs-1 elt-1 F07A5.4 F08F3.1 F10E7.9 F11A10.5 F11E6.10 F15G9.1 F21A9.2 F22B8.7 F26F12.3 F26F12.8 F31D4.8 F35E2.2 F38B6.6 F39B2.3 F41C3.7 F43G6.4 F45E1.1 F47E1.4
F52B10.3 F52G3.1 F53C3.4 far-1 far-2 fbxa-152 fbxa-157 fbxa-167 fbxb-43 fbxc-48 flwr-1 fmi-1 fozi-1 frpr-6 glr-5 goa-1 gpc-2 gpr-158 gsa-1 H37A05.4 hbl-1 hil-1 hinf-1 his-41 hlh-17
hlh-32 hmg-11 hot-9 hpo-36 iglr-3 inpp-1 jip-1 jkk-1 jnk-1 K01A2.4 K05B2.2 K08E7.6 K09F6.13 lat-1 lbp-1 lbp-3 lev-1 lev-10 lfi-1 lim-6 lin-1 lmn-1 M03E7.1 M03F4.6 madd-2
magu-3 max-1 mec-7 mfsd-6 mig-1 mig-14 mkk-4 molo-1 mom-5 mps-2 ncam-1 nlr-1 nmtn-1 npr-34 nrsn-1 nssp-57 nssp-58 nssp-60 nssp-84 oac-32 pdxk-1 phac-1 plx-2 pod-1 ppk-2
ppm-1.H prkl-1 ptp-3 ptr-20 ptrg-1 pxn-1 R02F2.1 R04B3.2 R05G6.10 R10E12.2 R11G1.7 R74.8 rab-3 rabi-1 ras-1 rgs-2 ric-19 ric-3 ric-4 rig-6 rpm-1 rpy-1 sad-1 sbt-1 sdn-1
skpo-1 snf-11 snn-1 snt-1 sod-5 spig-12 srh-125 srh-271 sro-1 sru-24 srw-73 sto-2 strl-1 sue-1 sulp-8 svop-1 syd-1 syd-9 syg-1 T04B8.1 T04F8.9 T10B5.4 T24D5.2 T25D10.4 T25F10.3
T27E4.1 T28D9.1 tba-1 tbc-18 tbc-7 tlp-1 tsp-20 ttyh-1 twk-23 twk-30 twk-7 uev-1 ugt-50 unc-1 unc-104 unc-14 unc-16 unc-24 unc-3 unc-40 unc-41 unc-6 unc-69 unc-71 unc-80
vab-23 VM106R.1 W01C8.5 W05H12.1 W08A12.3 wrk-1 Y116F11A.6 Y17D7C.6 Y32H12A.1 Y34D9A.8 Y37E11AL.1 Y37F4.7 Y39B6A.7 Y47A7.2 Y47D9A.1 Y51H4A.1 Y54E10BL.3 Y54G2A.26 Y55B1AR.2 Y57G11C.22 Y67H2A.10 Y73F8A.5 Y92H12BM.1 ZC21.10 ZC434.3
ZC443.3 ZC449.8 ZC8.6 ZK1010.10 ZK1067.4 ZK131.11 ZK287.1 zmp-5

Genes expressed here: enriched, WBPaper00061340; WBPaper00061651 (25):
- chdp-1 (Calponin homology domain-containing protein)
- cle-1 (Collagen alpha-1(XVIII) chain;Endostatin domain-containing protein;Fibronectin type-III domain-containing protein)
- D1079.1 (G_PROTEIN_RECEP_F1_2 domain-containing protein)
- F28E10.1 (BZIP_Maf domain-containing protein;Flocculation protein FLO11-like;IF rod domain-containing protein;Muscle M-line assembly protein unc-89;Titin;Titin-like;Transposase)
- glna-3 (Putative glutaminase 3)
- H14E04.3 (Bestrophin homolog)
- ilys-4 (lysozyme)
- lntl-1 (LIN-24 (Twenty-four) Like)
- mab-9 (T-box protein 12)
- madd-4 (Protein madd-4)
- nssp-12 (Neuropeptide-Like Protein)
- nssp-19 (Neuropeptide-Like Protein)
- oig-1 (Immunoglobulin domain-containing protein oig-1)
- pfn-1 (Profilin-1)
- rilp-1 (RILP-like protein 1)
- T20B3.14 (Neuropeptide-Like Protein)
- tpan-1 (Antitoxin)
- tsp-7 (Tetraspanin)
- ttr-39 (Transthyretin-like family protein)
- twk-46 (Two pore potassium channel protein sup-9)
- unc-115 (Actin-binding lim zn-finger protein limatin involved in axon guidance)
- unc-18 (Acetylcholine regulator unc-18)
- unc-76 (MitMem_reg domain-containing protein;UNC-76)
- Y64G10A.7 (Multiple epidermal growth factor-like domains protein 6)
- ZK54.3 (MFS transporter)

Genes expressed here: enriched, WBPaper00061651 (39):
cah-2, ZK380.6, aat-3, hsp-70, ZK121.2, rskn-1, eat-6, ida-1, ears-1, Y54E2A.10, Y43F8B.2, nac-3, unc-70, tent-5, nssp-7, F21D12.3, mua-3, kcc-2, F14B8.5, M04F3.4, T13A10.2, Y53F4B.45, F54E12.2, C46C2.2, snb-1,
F58F9.1, nlp-78, pck-1, nlp-15, zip-2, Y67D8C.9, smvt-1, ubq-1, ctc-3, cebp-1, R05D7.3, ctc-2, W07E11.1, T05H10.1

Genes expressed here: enriched, WBPaper00061651; WBPaper00066550 (4):
F46A8.13 E04F6.10 twk-43 spi-4

Genes expressed here: enriched, WBPaper00066550 (13):
- C05D12.7 (uncharacterized protein)
- cal-2 (EF-hand domain-containing protein)
- ccg-1 (Conserved Cysteine/Glycine domain protein)
- del-8 (DEgenerin Like)
- E04F6.9 (Periplasmic protein)
- F26E4.3 (putative peptidase C1-like protein F26E4.3)
- F55C10.5 (Protein phosphatase 1 regulatory subunit 14B)
- flp-14 (KHEYLRF-amide 4)
- git-1 (Arf-GAP domain-containing protein)
- lgc-9 (Neurotransmitter-gated ion-channel ligand binding domain protein)
- mig-13 (Abnormal cell migration protein 13)
- nanp-1 (Phosphoglycolate phosphatase)
- pha-1 (F-box domain-containing protein;FTH domain-containing protein)
